Gene set: water-soluble vitamin metabolic process
Species: Homo sapiens
Database: Harmonizome dataset GO Biological Process Annotations 2023
Description: The chemical reactions and pathways involving any of a diverse group of vitamins that are soluble in water. (Gene Ontology, GO_0006767)
Link: http://amigo.geneontology.org/amigo/term/GO_0006767
Set type: biological process
Association: gene-biological process associations from curated gene annotations
Measurement: association by literature curation

Genes (41):
- AASDHPPT (aminoadipate-semialdehyde dehydrogenase-phosphopantetheinyl transferase)
- ABCD1 (ATP binding cassette subfamily D member 1)
- ABCD4 (ATP binding cassette subfamily D member 4)
- BTD (biotinidase)
- CUBN (cubilin)
- DHFR (dihydrofolate reductase)
- DHFR2 (dihydrofolate reductase 2)
- FLAD1 (flavin adenine dinucleotide synthetase 1)
- FPGS (folylpolyglutamate synthase)
- GSTO1 (glutathione S-transferase omega 1)
- GSTO2 (glutathione S-transferase omega 2)
- HLCS (holocarboxylase synthetase)
- MCCC1 (methylcrotonyl-CoA carboxylase subunit 1)
- MMAA (metabolism of cobalamin associated A)
- MMAB (metabolism of cobalamin associated B)
- MMACHC (metabolism of cobalamin associated C)
- MMADHC (metabolism of cobalamin associated D)
- MTHFD2 (methylenetetrahydrofolate dehydrogenase (NADP+ dependent) 2, methenyltetrahydrofolate cyclohydrolase)
- MTHFD2L (methylenetetrahydrofolate dehydrogenase (NADP+ dependent) 2 like)
- MTHFS (methenyltetrahydrofolate synthetase)
- MTR (5-methyltetrahydrofolate-homocysteine methyltransferase)
- MTRR (5-methyltetrahydrofolate-homocysteine methyltransferase reductase)
- NNMT (nicotinamide N-methyltransferase)
- PANK2 (pantothenate kinase 2)
- RFK (riboflavin kinase)
- SHMT1 (serine hydroxymethyltransferase 1)
- SHMT2 (serine hydroxymethyltransferase 2)
- SLC19A1 (solute carrier family 19 member 1)
- SLC19A2 (solute carrier family 19 member 2)
- SLC19A3 (solute carrier family 19 member 3)
- SLC23A2 (solute carrier family 23 member 2)
- SLC25A19 (solute carrier family 25 member 19)
- SLC25A32 (solute carrier family 25 member 32)
- SLC2A1 (solute carrier family 2 member 1)
- SLC2A3 (solute carrier family 2 member 3)
- SLC46A1 (solute carrier family 46 member 1)
- SLC52A1 (solute carrier family 52 member 1)
- SLC52A2 (solute carrier family 52 member 2)
- SLC52A3 (solute carrier family 52 member 3)
- VNN1 (vanin 1)
- VNN2 (vanin 2)
